GO term: signal complex assembly
Species: Caenorhabditis elegans
Database: Gene Ontology annotations
Description: The aggregation, arrangement and bonding together of a set of components to form a complex capable of relaying a signal within a cell.
Identifier: GO:0007172
Synonyms: signal complex formation
Parent terms: is a regulation of signal transduction; is a protein-containing complex assembly
Aspect: biological process
Evidence codes: IEA electronic annotation

Genes annotated directly (1):
- kin-32 (Inactive tyrosine-protein kinase kin-32): involved in, IEA
